Structure: R9BL
Species: Caenorhabditis elegans
Database: Alliance of Genome Resources curated wild-type expression
Description: Post-embryonic cell of pedigree TL.appapapa, male sensory rays, neuron, darkly staining tip, open to outside.
Identifier: WBbt:0003968
Synonyms: TL.appapapa
Parent terms: is a post-embryonic cell; is a R9B; part of ray 9 left

Genes expressed here (29):
- bbs-8 (Tetratricopeptide repeat protein 8): (Nematoda Life Stage, in situ reporter) PMID:14520415
- ins-2 (putative insulin-like peptide beta-type 2): (Nematoda Life Stage, in situ reporter) PMID:11274053
- stam-1 (Signal transducing adapter molecule 1): (Nematoda Life Stage, in situ reporter) PMID:17581863
- eat-20 (Abnormal pharyngeal pumping eat-20): (Nematoda Life Stage, immunohistochemistry) PMID:10655217
- mab-3 (Protein male abnormal 3): (Nematoda Life Stage, in situ reporter) PMID:11003845
- che-13 (Intraflagellar transport protein che-13): (Nematoda Life Stage, in situ reporter) PMID:12651157
- unc-130 (Forkhead box protein unc-130): (Nematoda Life Stage, in situ reporter) PMID:11018016
- bbs-1 (BBSome complex member BBS1): (Nematoda Life Stage, in situ reporter) PMID:14520415
- klp-6 (Kinesin-like protein): (Nematoda Life Stage, in situ reporter) PMID:15753033
- ldb-1 (LIM domain-binding protein 1;LIM interaction domain-containing protein): (Nematoda Life Stage, in situ reporter) PMID:10993673
- ten-1 (EGF-like domain-containing protein;Teneurin-1;Tox-GHH domain-containing protein): (Nematoda Life Stage, in situ reporter) PMID:15936327
- ida-1 (Receptor-type tyrosine-protein phosphatase-like ida-1): (Nematoda Life Stage, in situ reporter) PMID:11086294
- nphp-4 (uncharacterized protein): (Nematoda Life Stage, in situ reporter) PMID:15817158
- che-2 (WD_REPEATS_REGION domain-containing protein): (Nematoda Life Stage, in situ reporter) PMID:10518500
- osm-5 (Intraflagellar transport protein 88 homolog): (Nematoda Life Stage, in situ reporter) PMID:11290289; (Nematoda Life Stage, immunohistochemistry) PMID:11290289
- cwp-5 (Coexpressed With Polycystins): (Nematoda Life Stage, in situ reporter) PMID:20223935
- atp-2 (ATP synthase subunit beta, mitochondrial): (Nematoda Life Stage, in situ reporter) PMID:15563610
- sop-3 (Mediator complex subunit 1;Mediator of RNA polymerase II transcription subunit 1.1): (Nematoda Life Stage, in situ reporter) PMID:11171401
- arl-6 (ADP-ribosylation factor-like protein 6): (Nematoda Life Stage, in situ reporter) PMID:15314642
- bbs-2 (BBSome complex member bbs-2): (Nematoda Life Stage, in situ reporter) PMID:14520415
- mec-6 (Mechanosensory abnormality protein 6): (Nematoda Life Stage, in situ reporter) PMID:12478294
- pkd-2 (Polycystin-2): (Nematoda Life Stage, immunohistochemistry) PMID:11553327; (Nematoda Life Stage, in situ reporter) PMID:18261976; 5 more
- arl-13 (ADP-ribosylation factor-like protein 13B): (Nematoda Life Stage, in situ reporter) PMID:15314642
- nphp-1 (Nephrocystin-1-like protein): (Nematoda Life Stage, in situ reporter) PMID:15817158; (Nematoda Life Stage, in situ reporter) PMID:15659564
- lov-1 (Location of vulva defective 1): (Nematoda Life Stage, in situ reporter) PMID:15563610; (Nematoda Life Stage, in situ reporter) PMID:10517638
- osm-9 (Ion transport domain-containing protein): (Nematoda Life Stage, in situ reporter) PMID:18037411
- bbs-5 (BBSome complex member bbs-5): (Nematoda Life Stage, in situ reporter) PMID:15137946
- osm-12 (BBSome complex member bbs-7): (Nematoda Life Stage, in situ reporter) PMID:14520415
- mab-20 (Semaphorin-2A): (Nematoda Life Stage, in situ reporter) PMID:10648234
